Organism: Mus musculus
Source: MSigDB 2026.2.Mm, Mammalian Phenotype Ontology

Members (13):
Invs, Onecut1, Sptb, Hnf1a, Fech, Jag1, Ank1, Fah, Pon3, Nr1h4, Foxp3, Spta1, Lama4

Gene set: MP_JAUNDICE
clinical manifestation of hyperbilirubinemia, with deposition of bile pigments in the skin, resulting in yellowish staining of the skin and mucous membranes
Exact source: MP:0000611
